# interleukin-17-mediated signaling pathway

Organism: Homo sapiens
Source: Gene Ontology annotations
Aspect: biological process
Evidence codes: IBA biological aspect of ancestor; IDA direct assay; IEA electronic annotation; IMP mutant phenotype; NAS non-traceable author statement

The series of molecular signals initiated by interleukin-17 binding to its receptor on the surface of a target cell, and ending with the regulation of a downstream cellular process, e.g. transcription.

Genes annotated directly (11):
- IL17RA (interleukin 17 receptor A): involved in, IMP PMID:21350122; NAS PMID:28254169; IDA PMID:33723527; IBA; 1 more
- IL25 (interleukin 25): involved in, NAS PMID:28254169
- IL17A (interleukin 17A): involved in, IDA PMID:21350122; NAS PMID:28254169; IEA
- IL17F (interleukin 17F): involved in, IDA PMID:21350122; NAS PMID:28254169; IEA
- TRAF3IP2 (TRAF3 interacting protein 2): involved in, IMP PMID:19825828; IMP PMID:24120361; NAS PMID:28254169; IEA
- IL17RC (interleukin 17 receptor C): involved in, NAS PMID:28254169; IBA
- IL17B (interleukin 17B): involved in, NAS PMID:28254169
- IL17RE (interleukin 17 receptor E): involved in, IBA
- IL17RB (interleukin 17 receptor B): involved in, NAS PMID:28254169; IBA
- IL17REL (interleukin 17 receptor E like): involved in, IBA
- IL17RD (interleukin 17 receptor D): involved in, IBA

Genes annotated directly: involved in, IEA (7):
NOTCH1, TRAF2, USP25, IKBKE, SRSF1, TRAF5, TRAF6

Complexes and other annotated entities (5):
- Interleukin-17A receptor-ligand complex: involved in, NAS PMID:28254169
- Interleukin-17A-F receptor-ligand complex: involved in, NAS PMID:28254169
- Interleukin-17B receptor-ligand complex: involved in, NAS PMID:28254169
- Interleukin-17F receptor-ligand complex: involved in, NAS PMID:28254169
- Interleukin-25 receptor-ligand complex: involved in, NAS PMID:28254169

Identifier: GO:0097400
Synonyms: IL-17-mediated signaling pathway; IL-17-mediated signalling pathway; interleukin-17-mediated signalling pathway
Parent terms: is a cytokine-mediated signaling pathway; part of cellular response to interleukin-17
